# endonuclease activity

Organism: Saccharomyces cerevisiae S288C
Source: Gene Ontology annotations
Aspect: molecular function
Evidence codes: IBA biological aspect of ancestor; IDA direct assay; IEA electronic annotation; IMP mutant phenotype; ISS sequence or structural similarity; NAS non-traceable author statement

Catalysis of the cleavage of ester linkages within nucleic acids by creating internal breaks.

Genes annotated directly (11):
- AI3 (intron-encoded DNA endonuclease aI3): enables, IDA PMID:7797552; IEA
- AI4 (intron-encoded DNA endonuclease aI4): enables, IDA PMID:7588637; IEA
- AI5_ALPHA (intron-encoded DNA endonuclease aI5 alpha): enables, IMP PMID:1314207; IEA
- CUE2 (Cue2p): enables, IDA PMID:31219035; IBA
- DIS3 (exosome catalytic subunit DIS3): enables, IBA; IEA
- HO (Hop): enables, IDA PMID:6099261; IDA PMID:6313222; IEA
- LAS1 (rRNA-processing protein LAS1): enables, IDA PMID:26638174; IEA
- MRE11 (MRX complex nuclease subunit): enables, IDA PMID:9858579; IEA
- NGL1 (RNA exonuclease): enables, ISS PMID:12358428
- SCEI (intron-encoded endonuclease I-SceI): enables, IDA PMID:16478204; IDA PMID:8335007; IEA
- YBL055C (3'-5'-exodeoxyribonuclease): enables, IDA PMID:15657035

Genes annotated directly: enables, IEA (8):
RAD2, BI2, Q0255, BI4, AI5_BETA, APN2, BI3, VMA1

Complexes and other annotated entities (5):
- MKT1-PBP1 translation regulation complex: enables, NAS PMID:15082763
- MutLalpha endonuclease complex: enables, IDA PMID:26170454
- Nucleotide-excision repair factor 1 complex: enables, IDA PMID:8621533
- SAW1-RAD1-RAD10 endonuclease complex: enables, IDA PMID:23299942
- SLX4-RAD1-RAD10 endonuclease complex: enables, NAS PMID:17636031

Further genes annotated to more specific terms (114):
- APN1 (DNA-(apurinic or apyrimidinic site) lyase APN1)
- CCE1 (cruciform cutting endonuclease)
- DBR1 (RNA lariat debranching enzyme)
- DDP1 (polyphosphatase DDP1)
- DIN7 (exodeoxyribonuclease DIN7)
- DNA2 (bifunctional ATP-dependent DNA helicase/ssDNA endodeoxyribonuclease DNA2)
- DOM34 (ribosome dissociation factor DOM34)
- EXO1 (Rad2 family nuclease EXO1)
- FCF1 (rRNA-processing protein FCF1)
- FLP1
- IRE1 (bifunctional endoribonuclease/protein kinase IRE1)
- LCL3 (Lcl3p)
- MKT1 (Mkt1p)
- MLH1 (mismatch repair ATPase MLH1)
- MLH2 (mismatch repair protein MLH2)
- MMS4 (Mms4p)
- MRPL15 (mitochondrial 54S ribosomal protein mL57 MRPL15)
- MRPL3 (mitochondrial 54S ribosomal protein mL44 MRPL3)
- MRS1 (Mrs1p)
- MUS81 (Mus81p)
- NGL2 (RNA exonuclease)
- NME1 (ncRNA)
- NOB1 (rRNA-binding endoribonuclease)
- NTG1 (bifunctional N-glycosylase/AP lyase NTG1)
- NTG2 (bifunctional N-glycosylase/AP lyase NTG2)
- NUC1 (ribonuclease)
- OGG1 (8-oxoguanine glycosylase OGG1)
- PMS1 (ATP-binding mismatch repair protein)
- POP1 (ribonuclease P/MRP protein subunit POP1)
- POP3 (Pop3p)
- POP4 (RNase P/RNase MRP complex subunit)
- POP5 (RNA-binding protein POP5)
- POP6 (ribonuclease P/MRP protein subunit POP6)
- POP7 (ribonuclease P/MRP protein subunit POP7)
- POP8 (ribonuclease P)
- RAD1 (ssDNA endodeoxyribonuclease RAD1)
- RAD10 (DNA repair protein RAD10)
- RAD27 (multifunctional nuclease RAD27)
- RAD55 (putative DNA-dependent ATPase RAD55)
- RAI1 (decapping nuclease)
- RCL1 (rRNA-processing endoribonuclease)
- RNH1 (RNA-DNA hybrid ribonuclease)
- RNH201 (ribonuclease H2 catalytic subunit RNH201)
- RNH202 (Rnh202p)
- RNH203 (Rnh203p)
- RNT1 (ribonuclease III)
- RNY1 (ribonuclease T2)
- RPM1 (ncRNA)
- RPM2 (ribonuclease P)
- RPP1 (RNA-binding RNA processing protein RPP1)
- RPR1 (ncRNA)
- RPR2 (ribonuclease P protein subunit RPR2)
- RPS3 (40S ribosomal protein uS3 RPS3)
- SAE2 (ssDNA endodeoxyribonuclease SAE2)
- SEN15 (Sen15p)
- SEN2 (tRNA splicing endonuclease subunit SEN2)
- SEN34 (tRNA splicing endonuclease subunit SEN34)
- SEN54 (tRNA splicing endonuclease subunit SEN54)
- SLX1 (endonuclease)
- SLX4 (Slx4p)
- SPO11 (DNA topoisomerase (ATP-hydrolyzing))
- SWT1 (mRNA-processing endoribonuclease)
- TRM2 (tRNA (uracil(54)-C(5))-methyltransferase)
- TRZ1 (tRNase Z)
- VMS1 (Vms1p)
- YAR009C (truncated gag-pol fusion protein)
- YBL005W-B (gag-pol fusion protein)
- YBL100W-B (gag-pol fusion protein)
- YBR012W-B (gag-pol fusion protein)
- YCL019W (gag-pol fusion protein)
- YDR034C-D (gag-pol fusion protein)
- YDR098C-B (gag-pol fusion protein)
- YDR210C-D (gag-pol fusion protein)
- YDR210W-B (gag-pol fusion protein)
- YDR261C-D (gag-pol fusion protein)
- YDR261W-B (gag-pol fusion protein)
- YDR316W-B (gag-pol fusion protein)
- YDR365W-B (gag-pol fusion protein)
- YEN1 (crossover junction endodeoxyribonuclease)
- YER138C (gag-pol fusion protein)
- YER160C (gag-pol fusion protein)
- YFL002W-A (gag-pol fusion protein)
- YGR027W-B (gag-pol fusion protein)
- YGR038C-B (gag-pol fusion protein)
- YGR109W-B (gag-pol fusion protein)
- YGR161C-D (gag-pol fusion protein)
- YGR161W-B (gag-pol fusion protein)
- YHL009W-B (gag-pol fusion protein)
- YHR214C-B (gag-pol fusion protein)
- YIL082W-A (gag-pol fusion protein)
- YJL113W (gag-pol fusion protein)
- YJR027W (gag-pol fusion protein)
- YJR029W (gag-pol fusion protein)
- YLR035C-A (gag-pol fusion protein)
- YLR157C-B (gag-pol fusion protein)
- YLR227W-B (gag-pol fusion protein)
- YLR410W-B (gag-pol fusion protein)
- YML039W (gag-pol fusion protein)
- YML045W (gag-pol fusion protein)
- YMR045C (gag-pol fusion protein)
- YMR050C (gag-pol fusion protein)
- YNL054W-B (gag-pol fusion protein)
- YNL284C-B (gag-pol fusion protein)
- YOL103W-B (gag-pol fusion protein)
- YOR142W-B (gag-pol fusion protein)
- YOR192C-B (gag-pol fusion protein)
- YOR343W-B (gag-pol fusion protein)
- YPL060C-A (gag-pol fusion protein)
- YPL257W-B (gag-pol fusion protein)
- YPR137C-B (gag-pol fusion protein)
- YPR158C-D (gag-pol fusion protein)
- YPR158W-B (gag-pol fusion protein)
- YPR170W-B (uncharacterized protein)
- YSH1 (cleavage polyadenylation factor subunit YSH1)

Identifier: GO:0004519
Parent terms: is a nuclease activity
Child terms with annotated genes: DNA endonuclease activity (30); RNA endonuclease activity (91)
